# ZNF138 (zinc finger protein 138)

Organism: Homo sapiens
Source: ChEA3 tissue library, skin
Content: genes co-expressed with the factor in samples of this tissue

Co-expressed genes (300):
ZNF107, MBTD1, NAP1L2, P2RY1, RMND5A, PPM1B, PPP4R3A, RP11-255H23.2, BRWD3, H3-3A, NEBL, ALG13, PPM1L, SMARCAD1, GATM, HESX1, PANK1, CXADR, ZNF711, FAM135A, HIPK1, PCMTD1, ZNF273, AADACL2, STX19,
FBXW7, BCL11B, LRRC8B, CDX4, PTMA, HEY2, ARL5A, ANKRD46, KDM2B, AXIN2, NMNAT3, CTDSPL2, MYLIP, REEP1, FAM76B, DLG2, ZC3H11A, OTUD7A, TRIM33, FAM184A, GRIP1, MAP3K1, CYP4X1, PDCD4, CLDN8,
GPBP1L1, PHYHIPL, ZNF678, VPS36, MPP7, YTHDC1, AK4, CLINT1, KIF21A, GAN, ID4, MIER3, ARGLU1, ARFGEF1, NAB1, FGFR2, HOOK1, PAQR3, ZRANB2, RP11-569G9.7, LRRC1, CCDC152, DNAJB6, RTN3, BCL11A,
CLEC2A, SLC19A2, ATAD2B, TMPRSS11GP, STRBP, SLC44A5, ZNF681, SIAH1, AADAC, NPY1R, NPY5R, AFTPH, REST, C2orf69, RORA, CLPX, NDUFA5, ENDOU, ZNF649, CCDC117, CPEB3, MRFAP1L1, XK, BTC, PAIP2B,
RTN1, GRHL2, TSPAN13, ZC2HC1A, KMT2E, AFF1, CCSAP, PARG, ADSS2, RABGAP1L, GIPC2, RETREG1, TAPT1, HAL, KLRF2, GPR27, AUTS2, GALNT1, USP6, TNFRSF11A, PCF11, SH3BGRL2, OTUD1, RP11-35D5.4, DSG1,
LONRF1, TPRG1, PANK3, TET3, ARAP2, SRSF2, MAF, MAP4K5, P2RY14, STXBP3, LSM14A, ZBTB44, STK26, TRA2A, TAF4B, PGAP1, HOMER1, SLC15A1, PCDHB4, SUDS3, GLCCI1, MTHFD2L, ANGPTL5, TFAP2C, CYYR1,
ETV3, SLC9C1, YTHDF2, APPL1, NHLH2, CD1A, GLB1L3, PLEKHA1, GTF2IP1, CLCN3, ZNF91, MATR3, RIOX2, RNF149, CH507-9B2.9, TMEM168, ITM2A, GCA, TMEM65, SLC30A9, ATF7IP, IPMK, ABHD17B, PRRC1, CD1E,
PKIA, CDC37L1, PUS7, ZNF254, RAB14, ZBTB18, ZNF431, ARHGEF35, LRIT2, EGLN1, NDFIP2, CD9, SP4, GCH1, UBE3A, BTBD16, AP1AR, COIL, IL33, OARD1, ZNRF2, ARHGAP12, TCERG1, SPAG16, FEM1B,
UNC5CL, ZBTB34, CAAP1, DCP2, C11orf71, ZBTB33, L3MBTL4, ZNF418, NFIB, PREPL, WNT16, LYPLA1, ADTRP, CPEB2, NIPAL1, TNFRSF19, PLEKHF2, NMU, ALDH5A1, TSNAX, CD2AP, SH3D19, N4BP2L1, ZFAND6, PHF10,
BMP7, RERGL, PPP1R2, CPSF6, SPRY1, GJA1, CA13, ARL6IP6, UBE4B, OR7E28P, ZNF626, SORD, SRGAP2C, ATL2, ZNF117, TC2N, UBN2, NCOA2, RAB11A, MAP4K3, SNX16, RAB6A, NXT2, MKRN1, CLCN4,
PCDHB14, TRIT1, EIF4E3, MAT2B, ITM2B, ROBO1, SLC22A5, ISOC1, TIAM1, GTF2A1, ZNF770, VBP1, MMD, FHIP1A, H3-3B, LMBRD2, MBNL2, ZNF204P, PARD6B, IMPACT, NACA, ABCD3, ZBTB6, CUL4A, ANKRD62P1,
TANC1, ELOVL4, UVSSA, PGRMC2, KLF5, RPL22, TRAPPC6B, EPS15, KL, RP11-504P24.3, CNTNAP3B, KLRA1P, OSBPL8, NSMCE4A, MOB1B, MUC15, SLC28A3, RBM12B, CHD7, RAB1A, CTD-2290C23.1, GPBP1, RPL24, PEX1, IL20RA
